Zfp978 (zinc finger protein 978)
Mus musculus, DoRothEA, low-confidence levels D and E

Confidence scale: A (highest, curated) to E (lowest, predicted from motifs or co-expression)

Confidence E, positive mode of regulation (220):
2510002D24Rik, 4933405L10Rik, 4933427D14Rik, Aamdc, Acbd4, Add1, Aip, Akt3, Alkbh1, Ampd3, Amz2, Anapc16, Anks3, Apbb1, Arhgap10, Arhgef17, Arhgef25, Arl3, Arl6ip4, Bivm, Brd3os, Cacnb1, Caml, Cbx7, Ccnb1ip1,
Cdadc1, Cdipt, Cdk9, Cdkn1b, Cep68, Cers5, Cfap36, Cln5, Clpb, Commd6, Copg1, Cramp1, Crtap, Crtc3, Cry2, Cryzl1, Csnk1e, Ctsb, Ctsf, Czib, Dcp1b, Dhcr7, Dipk1b, Dnajc18, Dph7,
Dtx3, Efemp2, Efhd1, Eid2b, Eif3f, Eif3g, Eif3h, Eif3l, Eif4enif1, Emd, Enkd1, Eno2, Epc1, Ercc5, Evc2, Ezh1, Fbxo31, Fbxw4, Fcgr2b, Fcgr3, Fkbp8, Flt3l, Fmc1, Fxyd1, Gon4l,
Gprasp1, Grik5, Gtf2ird2, H2aj, H2az2, Habp4, Hand2, Helq, Hid1, Hrc, Il11ra1, Il11ra2, Ilkap, Ing1, Inpp5a, Iscu, Kank2, Kat8, Klhdc1, Lama5, Lamb2, Lgi4, Lims2, Lrch1, Lrch2,
Maf1, Magi2, Maml1, Map3k3, Map7d3, Mast2, Mecp2, Mill1, Mill2, Mob2, Mrps21, Mutyh, Naca, Nacad, Negr1, Nek9, Nenf, Nfatc4, Ngdn, Npr2, Nr2f2, Nt5c3b, Numbl, P4hb, Parl,
Parp6, Pcbp4, Pcnp, Pde1a, Pfdn5, Phf1, Phf2, Piwil4, Pkd2, Plcg1, Pou6f1, Ppif, Ppp1r3f, Prkra, Prpf3, Prrt1, Rab11fip3, Radil, Rbm47, Rgs11, Rnf180, Rnf5, Rpl14, Rpl19, Rpl22,
Rpl29, Rpl37, Rpl4, Rps25, Rps27rt, Rragb, Rras, Sarnp, Scamp2, Scmh1, Sgf29, Slc25a38, Snrpn, Sobp, Sorbs3, Spata6, Spry2, Ssbp2, St6galnac6, Stmn4, Taf3, Tars3, Tcea2, Tceal1, Terf2ip,
Thap7, Thoc1, Thyn1, Timm9, Tmem240, Tmem50b, Tmem8b, Tmod2, Tnfsf12, Tns2, Tomm7, Trpc1, Trpv4, Tsc22d1, Tspyl2, Ttf1, Tubg2, Tulp3, Uimc1, Usp13, Uvrag, Vamp2, Vdac1, Vps72, Wnt6,
Xpa, Zbtb4, Zc3h10, Zcwpw1, Zfand1, Zfp2, Zfp251, Zfp28, Zfp358, Zfp438, Zfp637, Zfp647, Zfp7, Zfp763, Zfp9, Zkscan14, Zkscan17, Zrsr2-ps1, Zscan18, Zscan21
